protein tetramerization (GO:0051262)
Homo sapiens, miEAA, GO Annotations indirect mature

microRNAs (299):
hsa-miR-582-5p, hsa-miR-129-5p, hsa-miR-3668, hsa-miR-1283, hsa-miR-1252-3p, hsa-miR-5010-5p, hsa-miR-466, hsa-miR-5685, hsa-miR-103a-3p, hsa-miR-3148, hsa-miR-22-5p, hsa-miR-4726-3p, hsa-miR-6770-5p, hsa-miR-5682, hsa-miR-335-5p, hsa-miR-424-5p, hsa-miR-924, hsa-miR-136-5p, hsa-miR-6827-3p, hsa-miR-5006-3p, hsa-miR-4533, hsa-miR-3911, hsa-miR-7847-3p, hsa-miR-27a-3p, hsa-miR-513a-5p,
hsa-miR-1343-3p, hsa-miR-7108-5p, hsa-miR-6868-3p, hsa-miR-4265, hsa-miR-2681-5p, hsa-miR-6074, hsa-miR-3935, hsa-miR-6833-5p, hsa-miR-573, hsa-miR-671-5p, hsa-miR-760, hsa-miR-5689, hsa-miR-5089-3p, hsa-miR-548j-3p, hsa-miR-4638-5p, hsa-miR-664b-3p, hsa-miR-3136-5p, hsa-miR-6803-5p, hsa-miR-4639-3p, hsa-miR-6741-3p, hsa-miR-889-3p, hsa-miR-1277-5p, hsa-miR-6857-5p, hsa-miR-6794-5p, hsa-miR-548v,
hsa-miR-937-5p, hsa-miR-3161, hsa-miR-6729-3p, hsa-miR-484, hsa-miR-491-5p, hsa-miR-7155-3p, hsa-miR-5696, hsa-miR-1304-3p, hsa-miR-4789-3p, hsa-miR-186-5p, hsa-miR-3170, hsa-miR-4749-3p, hsa-miR-329-3p, hsa-miR-6836-3p, hsa-miR-17-5p, hsa-miR-8084, hsa-miR-8485, hsa-miR-1250-3p, hsa-miR-141-5p, hsa-miR-195-5p, hsa-miR-2276-3p, hsa-miR-548as-3p, hsa-miR-1253, hsa-miR-607, hsa-miR-19b-3p,
hsa-miR-3941, hsa-miR-6890-5p, hsa-miR-5584-3p, hsa-miR-7111-5p, hsa-miR-4267, hsa-miR-4690-3p, hsa-miR-4433a-5p, hsa-miR-1322, hsa-miR-4755-5p, hsa-miR-4698, hsa-miR-6783-3p, hsa-miR-2467-3p, hsa-miR-6804-5p, hsa-miR-1299, hsa-miR-548ae-3p, hsa-miR-6805-5p, hsa-miR-4483, hsa-miR-3183, hsa-miR-548x-3p, hsa-miR-3613-3p, hsa-miR-4707-3p, hsa-miR-4322, hsa-miR-19a-3p, hsa-miR-1226-3p, hsa-miR-4667-3p,
hsa-miR-4525, hsa-miR-3156-3p, hsa-miR-8089, hsa-miR-4301, hsa-miR-6855-5p, hsa-miR-3194-3p, hsa-miR-3136-3p, hsa-miR-92a-2-5p, hsa-miR-4511, hsa-miR-4448, hsa-miR-7852-3p, hsa-miR-6069, hsa-miR-7108-3p, hsa-miR-623, hsa-miR-3912-3p, hsa-miR-625-5p, hsa-miR-6787-3p, hsa-miR-7161-3p, hsa-miR-579-3p, hsa-miR-615-3p, hsa-miR-335-3p, hsa-miR-5010-3p, hsa-miR-605-5p, hsa-miR-92b-5p, hsa-miR-1293,
hsa-miR-769-5p, hsa-miR-100-5p, hsa-miR-211-5p, hsa-miR-320a-3p, hsa-miR-4296, hsa-miR-92a-1-5p, hsa-let-7b-5p, hsa-miR-4723-3p, hsa-miR-147a, hsa-miR-378a-3p, hsa-miR-140-3p, hsa-miR-5582-3p, hsa-miR-20a-5p, hsa-miR-6892-3p, hsa-let-7a-5p, hsa-miR-4747-5p, hsa-miR-6796-3p, hsa-miR-4716-3p, hsa-miR-21-5p, hsa-miR-627-5p, hsa-miR-30c-2-3p, hsa-miR-548b-3p, hsa-miR-3913-3p, hsa-miR-5001-3p, hsa-miR-205-5p,
hsa-miR-4323, hsa-miR-4271, hsa-miR-187-5p, hsa-miR-4287, hsa-miR-215-5p, hsa-miR-489-3p, hsa-miR-148a-5p, hsa-miR-4284, hsa-miR-6134, hsa-miR-124-3p, hsa-miR-4793-5p, hsa-miR-153-5p, hsa-miR-6851-5p, hsa-miR-582-3p, hsa-miR-134-3p, hsa-miR-7974, hsa-miR-6822-3p, hsa-miR-34b-3p, hsa-miR-6857-3p, hsa-miR-6870-5p, hsa-miR-4428, hsa-miR-627-3p, hsa-miR-6838-5p, hsa-miR-939-3p, hsa-miR-193b-3p,
hsa-miR-6875-3p, hsa-miR-922, hsa-miR-4278, hsa-miR-7-5p, hsa-miR-2861, hsa-miR-5192, hsa-miR-6124, hsa-miR-6736-3p, hsa-miR-6890-3p, hsa-miR-6855-3p, hsa-miR-580-3p, hsa-miR-93-5p, hsa-miR-502-5p, hsa-miR-940, hsa-miR-5698, hsa-miR-193b-5p, hsa-miR-7110-3p, hsa-miR-6845-3p, hsa-miR-874-5p, hsa-miR-4723-5p, hsa-miR-7114-5p, hsa-miR-4643, hsa-miR-3978, hsa-miR-361-3p, hsa-miR-15b-5p,
hsa-miR-27b-3p, hsa-miR-1296-5p, hsa-miR-383-3p, hsa-miR-23b-3p, hsa-miR-192-5p, hsa-miR-2113, hsa-miR-3646, hsa-miR-93-3p, hsa-miR-3689d, hsa-miR-613, hsa-miR-6791-3p, hsa-miR-603, hsa-miR-153-3p, hsa-miR-6867-3p, hsa-miR-4685-3p, hsa-miR-3190-3p, hsa-miR-6722-5p, hsa-miR-204-5p, hsa-miR-4272, hsa-miR-6742-3p, hsa-miR-548aj-3p, hsa-miR-26b-5p, hsa-miR-548ah-3p, hsa-let-7d-5p, hsa-miR-340-3p,
hsa-miR-4729, hsa-miR-222-3p, hsa-miR-875-3p, hsa-miR-3065-3p, hsa-miR-548aq-3p, hsa-miR-5196-5p, hsa-miR-6769b-3p, hsa-miR-362-3p, hsa-miR-376a-2-5p, hsa-miR-3189-5p, hsa-miR-577, hsa-miR-98-5p, hsa-miR-34c-5p, hsa-let-7c-5p, hsa-miR-497-5p, hsa-miR-6883-3p, hsa-miR-4672, hsa-miR-6852-5p, hsa-miR-1307-3p, hsa-miR-6794-3p, hsa-miR-6778-3p, hsa-miR-374b-3p, hsa-miR-1-3p, hsa-miR-4438, hsa-miR-5003-3p,
hsa-miR-4513, hsa-miR-644a, hsa-miR-221-3p, hsa-miR-663b, hsa-miR-4294, hsa-miR-4665-5p, hsa-miR-206, hsa-miR-1275, hsa-miR-6780b-5p, hsa-miR-660-3p, hsa-miR-585-5p, hsa-miR-4439, hsa-miR-16-5p, hsa-miR-548c-3p, hsa-miR-6128, hsa-miR-301b-3p, hsa-miR-6832-3p, hsa-miR-4795-5p, hsa-miR-548am-3p, hsa-miR-6499-3p, hsa-miR-1470, hsa-miR-6759-3p, hsa-miR-3616-5p, hsa-miR-4747-3p, hsa-miR-4469,
hsa-miR-4668-3p, hsa-miR-4450, hsa-miR-5693, hsa-miR-4725-3p, hsa-miR-4773, hsa-miR-423-3p, hsa-miR-5692a, hsa-miR-637, hsa-miR-8063, hsa-miR-454-5p, hsa-miR-106b-5p, hsa-miR-6732-5p, hsa-miR-15a-5p, hsa-miR-8081, hsa-miR-6792-5p, hsa-miR-7109-5p, hsa-miR-375-3p, hsa-miR-3662, hsa-miR-6751-5p, hsa-miR-92a-3p, hsa-miR-7113-3p, hsa-miR-6829-3p, hsa-miR-5585-3p, hsa-miR-8057
